Transcription factor: SAFB (scaffold attachment factor B)
Species: Homo sapiens
Database: ChEA3 tissue library, circulatory
Content: genes co-expressed with the factor in samples of this tissue

Co-expressed genes (300):
ZC3H18, HNRNPM, GPATCH4, NUCLEOLIN, SF1, SAFB2, RPIA, HNRNPD, SRRT, PCBP1, CHERP, PNN, ARPC5L, LYAR, SETD1A, CDK11A, PELP1, SRP68, SERBP1, ILF3, PNMA1, ANP32B, SART1, EFHD2, CLASRP,
CHMP4B, PTBP1, UBQLN4, CRTC2, TOP1, SAP130, CNOT3, TARDBP, PPM1G, EIF3A, CIZ1, DNAJC11, STRN4, EIF2B5, SF3A1, ZNF598, RBM17, INTS15, HNRNPA2B1, HTATSF1, CASC3, ACIN1, TRIM26, RIPOR1, SURF6,
FNDC8, NOP14, CPSF7, ZC3H3, DDX42, FAM24B, TRIP4, RNPS1, SNW1, DAZAP1, EIF4G1, EIF3J, ZNF296, NUDC, DDX46, AMH, NPM1, BCCIP, GET4, HMGB2, AC019097.7, LSM14A, SF3B2, SPMIP4, DHX37,
CTD-2574D22.6, UTP18, PRR22, HNRNPH3, RELA, CDK11B, ATXN2L, WDR5, RRS1, MDC1, AC021106.1, DDX39B, ZNF777, ADPRS, SNAPC4, CFAP298, RP11-564D11.3, CCDC86, HNRNPH1P3, CSNK1D, HMGA1, SUPT5H, LTV1, CDC42EP1, OGFR,
PRCC, NXF1, HNRNPUL1, ABCF1, CTD-2132N18.3, U2AF2, TCHP, SMC3, HSP90AB1, USP36, NASP, RPL7AP4, METAP1D, SSRP1, GLYR1, RP11-710M11.1, KMT2B, TAP2, BAG1, MRFAP1, MYD88, HIRA, HMGN2P41, IK, DNAJC7,
DTNBP1, BRD2, CFAP45, PSMC1P1, DDX51, GPS2, NSUN2, CLDN6, SMG7, HMGN1, TWNK, NOB1, PUS1, CDK5R1, PRKD2, DGCR8, CCDC137, DCUN1D5, KHSRP, SLC25A28, UNC5CL, HNRNPA1P16, EPHA2, FCF1P2, DKC1,
RP11-756P10.3, GPATCH1, PPRC1, MRM3, PTGES3, HDAC2, FBRS, INPP1, PRPF19, EIF4ENIF1, UBTF, SMPD4, NOC4L, UBE2J2, PATL1, AC013470.6, TUBB8P8, PABPC1, ELF4, GMPR, PARP4P1, NELFA, LRCH4, HNRNPA3P6, CACYBPP2,
AC068134.10, MON1B, TYMS, NPBWR1, ATXN7L2, PTPN23, CCAR2, UCP3, RP11-1319K7.1, RP11-195E2.2, GIT1, C19orf47, DDX39A, RP11-64B16.2, SETD1B, NAP1L1P1, DYNC1LI1, PSMB8, RAPGEFL1, MPL, SRSF2, TRIM14, METAP2, NLGN3, YBX1P2,
NRF1, EEFSEC, SF3A3, PA2G4, ACR, POLR2A, PRDM4, UTP14A, SFPQ, HLA-DOB, RAD21L1, AATF, TRIM25, CUTC, PARP2, RAD51, SNRNP200, HNRNPA3P1, UBXN1, PIGW, RUMY3, FERMT3, TECTA, KDM4D, DNAJB11,
DENND4B, CHRFAM7A, RFPL3S, PITPNA, SF3B4, SGTA, AKAP17A, ARHGEF1, PDAP1, RNF5P1, FUBP3, NMI, GMEB2, GATA2, SP2, HSPA5, HMGN1P37, HNRNPA3P5, SUPT6H, MIS18A, PITPNB, IFI16, ZNF512B, ATN1, PRR14,
NOL11, TACO1, NCOR2, SHFL, VARS2, ARF1, CAPN15, PRPF38A, RP11-618P17.4, AL358113.1, LETM1P2, NHLH1, EWSR1, IFIH1, SFSWAP, DCAF15, AOC2, CCDC97, REEP4, GSK3A, NOL7, HNRNPDL, NEURL3, XRCC6, USP18,
TMIE, CMAS, SPOUT1, PAF1, FOSL1, PARL, CNDP2, CSK, FAM110A, RAVER1, OVGP1, REPIN1, BRPF3, DDX54, RHEBP2, VPS37C, HOXB9, NPM1P38, COASY, NOLC1, RRP12, AC009950.1, BMS1, THAP12P1, DASS-23B5.1
